Relations of Homo sapiens CORO2B in MSigDB transcription factor motif sets, through Pathway Commons

CORO2B has its expression controlled by REPIN1; TCF3.